Organism: Mus musculus
Source: Alliance of Genome Resources disease annotations
Evidence codes: IEA electronic annotation; TAS traceable author statement

Associated genes (1):
- Tbx6 (T-box 6): implicated, TAS (Tbx6<rv>) PMID:4073528 | implicated via orthology, IEA based on TBX6 (Hsa)

Disease: spondylocostal dysostosis 5
A spondylocostal dysostosis that has material basis in heterozygous, homozygous, or compound heterozygous mutation in the TBX6 gene on chromosome 16p11.2.
Identifier: DOID:0112363
Synonyms: congenital scoliosis with or without rib anomalies; SCDO5; spondylothoracic dysostosis; TACS; TBX6-associated congenital scoliosis; TBX6-RELATED CONDITION
Parent terms: is a spondylocostal dysostosis; is a autosomal genetic disease
